Gene set: Bipolar Disorder
Species: Homo sapiens
Database: Harmonizome dataset dbGAP Gene-Trait Associations
Description: A major affective disorder marked by severe mood swings (manic or major depressive episodes) and a tendency to remission and recurrence.. A major affective disorder marked by severe mood swings (manic or major depressive episodes) and a tendency to remission and recurrence (MeSH). (Experimental Factor Ontology, EFO_0000289)
Set type: trait
Association: gene-trait associations curated from genetic association studies
Measurement: genetic association by data aggregation from genome-wide association and other genetic association studies

Genes (102):
- LMAN2L (lectin, mannose binding 2 like)
- PPM1M (protein phosphatase, Mg2+/Mn2+ dependent 1M)
- ANK3 (ankyrin 3)
- NCAN (neurocan)
- PALB2 (partner and localizer of BRCA2)
- DGKH (diacylglycerol kinase eta)
- FBLN1 (fibulin 1)
- INTS7 (integrator complex subunit 7)
- CACNA1C (calcium voltage-gated channel subunit alpha1 C)
- TENM4 (teneurin transmembrane protein 4)
- MCTP1 (multiple C2 and transmembrane domain containing 1)
- DPY19L3 (dpy-19 like C-mannosyltransferase 3)
- TOP6BL (TOP6B like initiator of meiotic double strand breaks)
- ITIH1 (inter-alpha-trypsin inhibitor heavy chain 1)
- LAMP3 (lysosome associated membrane protein 3)
- SYNE1 (spectrin repeat containing nuclear envelope protein 1)
- TLE4 (TLE family member 4, transcriptional corepressor)
- DMTF1 (cyclin D binding myb like transcription factor 1)
- CGNL1 (cingulin like 1)
- CDC25B (cell division cycle 25B)
- CACNB3 (calcium voltage-gated channel auxiliary subunit beta 3)
- CTSF (cathepsin F)
- SLC35F4 (solute carrier family 35 member F4)
- MGAT4A (alpha-1,3-mannosyl-glycoprotein 4-beta-N-acetylglucosaminyltransferase A)
- SGO1 (shugoshin 1)
- GRIK5 (glutamate ionotropic receptor kainate type subunit 5)
- ATP8B3 (ATPase phospholipid transporting 8B3)
- TDRD9 (tudor domain containing 9)
- ITIH3 (inter-alpha-trypsin inhibitor heavy chain 3)
- PRKAG2 (protein kinase AMP-activated non-catalytic subunit gamma 2)
- ZNF490 (zinc finger protein 490)
- CMTM8 (CKLF like MARVEL transmembrane domain containing 8)
- GPM6A (glycoprotein M6A)
- DPP10 (dipeptidyl peptidase like 10)
- HNRNPC (heterogeneous nuclear ribonucleoprotein C)
- GARNL3 (GTPase activating Rap/RanGAP domain like 3)
- RASIP1 (Ras interacting protein 1)
- FOXO6 (forkhead box O6)
- CRACDL (CRACD like)
- PRSS3 (serine protease 3)
- BRWD1 (bromodomain and WD repeat domain containing 1)
- ITPR2 (inositol 1,4,5-trisphosphate receptor type 2)
- ZNF385D (zinc finger protein 385D)
- ADAMTS14 (ADAM metallopeptidase with thrombospondin type 1 motif 14)
- NPAS3 (neuronal PAS domain protein 3)
- MARCHF5 (membrane associated ring-CH-type finger 5)
- ARNT2 (aryl hydrocarbon receptor nuclear translocator 2)
- SIAE (sialic acid acetylesterase)
- SVEP1 (sushi, von Willebrand factor type A, EGF and pentraxin domain containing 1)
- C15orf32 (chromosome 15 putative open reading frame 32)
- NCKAP5 (NCK associated protein 5)
- MAD1L1 (mitotic arrest deficient 1 like 1)
- RNPEPL1 (arginyl aminopeptidase like 1)
- GARRE1 (granule associated Rac and RHOG effector 1)
- ZMIZ1 (zinc finger MIZ-type containing 1)
- HYCC1 (hyccin PI4KA lipid kinase complex subunit 1)
- FAT4 (FAT atypical cadherin 4)
- WSCD2 (WSC domain sialate O sulfotransferase 2)
- RGS5 (regulator of G protein signaling 5)
- CTSH (cathepsin H)
- WHRN (whirlin)
- VIPR1 (vasoactive intestinal peptide receptor 1)
- CACNA2D4 (calcium voltage-gated channel auxiliary subunit alpha2delta 4)
- VRK2 (VRK serine/threonine kinase 2)
- ADAM19 (ADAM metallopeptidase domain 19)
- CENPO (centromere protein O)
- PTRHD1 (peptidyl-tRNA hydrolase domain containing 1)
- COL28A1 (collagen type XXVIII alpha 1 chain)
- ZMAT4 (zinc finger matrin-type 4)
- CRIM1 (cysteine rich transmembrane BMP regulator 1)
- IRF2 (interferon regulatory factor 2)
- GABRR2 (gamma-aminobutyric acid type A receptor subunit rho2)
- FANK1 (fibronectin type III and ankyrin repeat domains 1)
- UOX (urate oxidase (pseudogene))
- WWOX (WW domain containing oxidoreductase)
- CLSPN (claspin)
- FANCL (FA complementation group L)
- RBFOX1 (RNA binding fox-1 homolog 1)
- PTPRQ (protein tyrosine phosphatase receptor type Q)
- DMD (dystrophin)
- SPTBN1 (spectrin beta, non-erythrocytic 1)
- SORL1 (sortilin related receptor 1)
- ACTR3B (actin related protein 3B)
- AMPH (amphiphysin)
- COX20 (cytochrome c oxidase assembly factor COX20)
- PCBP3 (poly(rC) binding protein 3)
- VGLL4 (vestigial like family member 4)
- ATP4B (ATPase H+/K+ transporting subunit beta)
- CAMKMT (calmodulin-lysine N-methyltransferase)
- SMYD3 (SET and MYND domain containing 3)
- RPRD1B (regulation of nuclear pre-mRNA domain containing 1B)
- TBC1D15 (TBC1 domain family member 15)
- TIAM2 (TIAM Rac1 associated GEF 2)
- MAOB (monoamine oxidase B)
- ADRA1B (adrenoceptor alpha 1B)
- TRPC7 (transient receptor potential cation channel subfamily C member 7)
- BCL11A (BCL11 transcription factor A)
- MAMDC2 (MAM domain containing 2)
- SMIM21 (small integral membrane protein 21)
- WASHC4 (WASH complex subunit 4)
- NALCN (sodium leak channel, non-selective)
- CNTNAP2 (contactin associated protein 2)
